Organism: Homo sapiens
Source: miEAA, NPInter precursor

microRNAs (2):
hsa-mir-122, hsa-mir-32

microRNA set: TMEM50A
